# Obesity

Organism: Homo sapiens
Source: Harmonizome dataset GWAS Catalog SNP-Phenotype Associations
Set type: phenotype
Association: gene-phenotype associations by manual GWAS curation
Measurement: genetic association by data aggregation from genome-wide association and other genetic association studies

OMIM mapping confirmed by DO. [SN]. (Human Disease Ontology, DOID_9970)

Genes (28):
- FTO (FTO alpha-ketoglutarate dependent dioxygenase)
- BDNF (brain derived neurotrophic factor)
- TFAP2B (transcription factor AP-2 beta)
- NRXN3 (neurexin 3)
- BDNF-AS (BDNF antisense RNA)
- GIPR (gastric inhibitory polypeptide receptor)
- SH2B1 (SH2B adaptor protein 1)
- MAP2K5 (mitogen-activated protein kinase kinase 5)
- POC5 (POC5 centriolar protein)
- GNAT2 (G protein subunit alpha transducin 2)
- TRIM66 (tripartite motif containing 66)
- CADM2 (cell adhesion molecule 2)
- LINGO2 (leucine rich repeat and Ig domain containing 2)
- BCDIN3D-AS1 (BCDIN3D antisense RNA 1)
- LINC01122 (long independently transcribed non-coding RNA 1122)
- ETV5 (ETS variant transcription factor 5)
- RABEP2 (rabaptin, RAB GTPase binding effector protein 2)
- HS6ST3 (heparan sulfate 6-O-sulfotransferase 3)
- RPTOR (regulatory associated protein of MTOR complex 1)
- ZZZ3 (zinc finger ZZ-type containing 3)
- ADCY9 (adenylate cyclase 9)
- NCAM2 (neural cell adhesion molecule 2)
- NPC1 (NPC intracellular cholesterol transporter 1)
- LHFPL3 (LHFPL tetraspan subfamily member 3)
- PCDH9 (protocadherin 9)
- WWOX (WW domain containing oxidoreductase)
- ALPK1 (alpha kinase 1)
- MDFIC (MyoD family inhibitor domain containing)

Link: https://www.ebi.ac.uk/gwas/search?query=Obesity
